# tRNA (guanine-N1-)-methyltransferase activity

Organism: Homo sapiens
Source: miEAA, miRPathDB GO Molecular function mature

microRNAs (1):
- hsa-miR-4781-3p
